Organism: Mus musculus
Source: Gene Ontology annotations
Aspect: biological process
Evidence codes: IMP mutant phenotype

Genes annotated directly (1):
- Trim58 (tripartite motif-containing 58): involved in, IMP (happens during erythrocyte differentiation) PMID:25241935

GO term: regulation of nuclear migration along microtubule
Any process that modulates the frequency, rate or extent of nuclear migration along microtubule.
Identifier: GO:1902838
Synonyms: regulation of microtubule cytoskeleton-dependent nuclear positioning; regulation of microtubule cytoskeleton-dependent nucleus positioning; regulation of microtubule-dependent nuclear positioning; regulation of microtubule-dependent nucleus positioning; regulation of microtubule-mediated nuclear migration; regulation of nuclear migration, microtubule-mediated
Parent terms: is a regulation of organelle transport along microtubule
Regulates: regulates nuclear migration along microtubule
